Organism: Homo sapiens
Source: DrugCentral

Targets (4):
- NR3C2 (nuclear receptor subfamily 3 group C member 2): pIC50 7.48; nuclear hormone receptor
- AR (androgen receptor): pKi 5.85; nuclear hormone receptor
- NR3C1 (nuclear receptor subfamily 3 group C member 1): pKi 8.26; nuclear hormone receptor
- PGR (progesterone receptor): pKi 6.25; nuclear hormone receptor

Compound: dexamethasone palmitate
